lymphangioma
Xenopus laevis, Alliance of Genome Resources disease annotations

A benign vascular tumor that is composed of dilated lymphatic channels.

Identifier: DOID:1475
Synonyms: benign lymphangioma; Cavernous Lymphangioma; cavernous lymphangiomas; congenital lymphangioma; Lymphangioendothelioma; Lymphangioendotheliomas
Parent terms: is a benign vascular tumor; is a Lymphatic Vessel Tumors
Child terms with annotated genes: colonic benign neoplasm (12)
Evidence codes: IEA electronic annotation

Associated genes (4):
- flt4.S (fms related tyrosine kinase 4 S homeolog): marker via orthology, IEA based on FLT4 (Hsa)
- kdr.L (kinase insert domain receptor L homeolog): marker via orthology, IEA based on KDR (Hsa)
- kdr.S (kinase insert domain receptor S homeolog): marker via orthology, IEA based on KDR (Hsa)
- flt4.L (fms related tyrosine kinase 4 L homeolog): marker via orthology, IEA based on FLT4 (Hsa)

Further genes annotated to more specific terms (12):
- ccnd1.S (cyclin D1 S homeolog)
- rbp4.S (retinol binding protein 4 S homeolog)
- rac1.L (Rac family small GTPase 1 L homeolog)
- tet2.S (tet methylcytosine dioxygenase 2 S homeolog)
- ccnd1.L (cyclin D1 L homeolog)
- axin2l.L (axin 2 like L homeolog)
- tet2.L (tet methylcytosine dioxygenase 2 L homeolog)
- rbp4.L (retinol binding protein 4 L homeolog)
- ccnd2.L (cyclin D2 L homeolog)
- chka.L (choline kinase alpha L homeolog)
- axin2l.S (axin 2 like S homeolog)
- ccnd2.S (cyclin D2 S homeolog)
